Organism: Mus musculus
Source: miEAA, miRPathDB GO Biological process mature

microRNAs (5):
mmu-miR-151-3p, mmu-miR-1a-3p, mmu-miR-206-3p, mmu-miR-378b, mmu-miR-463-3p

microRNA set: positive regulation of glucose metabolic process
